Organism: Mus musculus
Source: MSigDB 2026.2.Mm, Mammalian Phenotype Ontology

Members (67):
Abca12, Abhd5, Acer1, Alox12, Alox12b, Aloxe3, Bcl11b, Card14, Casp14, Cd44, Cers3, Chuk, Cldn1, Col6a5, Cyp26b1, Cyp27b1, Cyp4f39, Dgat2, Dsc1, Elovl1, Elovl3, Elovl4, Fabp5, Flg, Gja1,
Grhl3, Jup, Kdf1, Klf4, Kprp, Krt1, Krt16, Krt2, Loricrin, Ltbp4, Nin, Nipal4, Nsmaf, Ovol1, Pkp1, Pnpla1, Prss8, Ptges3, Rarg, Rassf9, Ripk4, Robo4, Sav1, Sbsn, Scd1,
Scd2, Sdr9c7, Sfn, Sgpp1, Slc27a4, Slurp1, Slurp2, Spink5, St14, Tgm1, Tgm3, Tmem79, Tmprss11f, Tmprss13, Tnfrsf1a, Trp63, Zfp750

Gene list: MP_IMPAIRED_SKIN_BARRIER_FUNCTION
impaired ability of the skin to regulate water loss; frequently leads to dehydration
Exact source: MP:0002796
